# GRK5

Organism: Homo sapiens
Source: Harmonizome dataset Kinase Library Serine Threonine Kinome Atlas
Set type: kinase
Association: substrate-kinase associations from high-thorughput phosphoproteomics data
Measurement: protein phosphorylation by PSPA

G protein-coupled receptor kinase 5. This gene encodes a member of the guanine nucleotide-binding protein (G protein)-coupled receptor kinase subfamily of the Ser/Thr protein kinase family. The protein phosphorylates the activated forms of G protein-coupled receptors thus initiating their deactivation. It has also been shown to play a role in regulating the motility of polymorphonuclear leukocytes (PMNs). [provided by RefSeq, Jul 2008] (NCBI Entrez Gene Database, 2869)

Genes (100):
- STC2 (stanniocalcin 2)
- SART1 (spliceosome associated factor 1, recruiter of U4/U6.U5 tri-snRNP)
- EBAG9 (estrogen receptor binding site associated antigen 9)
- CRACDL (CRACD like)
- SLU7 (spliceosome associated SLU7)
- DDX41 (DEAD-box helicase 41)
- NEK1 (NIMA related kinase 1)
- USP28 (ubiquitin specific peptidase 28)
- USP20 (ubiquitin specific peptidase 20)
- RBBP6 (RB binding protein 6, ubiquitin ligase)
- MIER3 (MIER family member 3)
- KSR1 (kinase suppressor of ras 1)
- HEXIM2 (HEXIM P-TEFb complex subunit 2)
- KMT2B (lysine methyltransferase 2B)
- TNFAIP8 (TNF alpha induced protein 8)
- TPM4 (tropomyosin 4)
- USP54 (ubiquitin specific peptidase 54)
- STK4 (serine/threonine kinase 4)
- HAUS7 (HAUS augmin like complex subunit 7)
- KCNMB4 (potassium calcium-activated channel subfamily M regulatory beta subunit 4)
- SPECC1L (sperm antigen with calponin homology and coiled-coil domains 1 like)
- MFAP1 (microfibril associated protein 1)
- FANCD2 (FA complementation group D2)
- GRIA1 (glutamate ionotropic receptor AMPA type subunit 1)
- GOLGA4 (golgin A4)
- FLT3 (fms related receptor tyrosine kinase 3)
- NAV1 (neuron navigator 1)
- EAPP (E2F associated phosphoprotein)
- WBP11 (WW domain binding protein 11)
- LTV1 (LTV1 ribosome biogenesis factor)
- PRPF38A (pre-mRNA processing factor 38A)
- PDS5B (PDS5 cohesin associated factor B)
- OTUD5 (OTU deubiquitinase 5)
- BZW1 (basic leucine zipper and W2 domains 1)
- CTDSPL2 (CTD small phosphatase like 2)
- EIF4B (eukaryotic translation initiation factor 4B)
- CENPC (centromere protein C)
- RERE (arginine-glutamic acid dipeptide repeats)
- ZNF638 (zinc finger protein 638)
- AKAP9 (A-kinase anchoring protein 9)
- MIER1 (MIER1 transcriptional regulator)
- GNAI3 (G protein subunit alpha i3)
- KIZ (kizuna centrosomal protein)
- NPHP1 (nephrocystin 1)
- SUB1 (SUB1 regulator of transcription)
- WASHC2C (WASH complex subunit 2C)
- SMARCA4 (SWI/SNF related BAF chromatin remodeling complex subunit ATPase 4)
- POLR2M (RNA polymerase II subunit M)
- ANKHD1 (ankyrin repeat and KH domain containing 1)
- HTATSF1 (HIV-1 Tat specific factor 1)
- RAD9A (RAD9 checkpoint clamp component A)
- CBX1 (chromobox 1)
- SLC6A15 (solute carrier family 6 member 15)
- PDXDC1 (pyridoxal dependent decarboxylase domain containing 1)
- CCAR1 (cell division cycle and apoptosis regulator 1)
- RHOT2 (ras homolog family member T2)
- DCLK1 (doublecortin like kinase 1)
- GCOM1 (GCOM1, MYZAP-POLR2M combined locus)
- PAWR (pro-apoptotic WT1 regulator)
- SRCAP (Snf2 related CREBBP activator protein)
- TMEM179B (transmembrane protein 179B)
- CEBPZ (CCAAT enhancer binding protein zeta)
- RIC8A (RIC8 guanine nucleotide exchange factor A)
- RIC8B (RIC8 guanine nucleotide exchange factor B)
- KDM1A (lysine demethylase 1A)
- ANKS1A (ankyrin repeat and sterile alpha motif domain containing 1A)
- RIN2 (Ras and Rab interactor 2)
- ADGRL2 (adhesion G protein-coupled receptor L2)
- RSF1 (remodeling and spacing factor 1)
- PTDSS1 (phosphatidylserine synthase 1)
- ZEB1 (zinc finger E-box binding homeobox 1)
- TYSND1 (trypsin like peroxisomal matrix peptidase 1)
- ALMS1 (ALMS1 centrosome and basal body associated protein)
- KRI1 (KRI1 homolog)
- CDCA7L (cell division cycle associated 7 like)
- TAF4 (TATA-box binding protein associated factor 4)
- RBM33 (RNA binding motif protein 33)
- HIRIP3 (HIRA interacting protein 3)
- FTSJ3 (FtsJ RNA 2'-O-methyltransferase 3)
- SURF6 (surfeit 6)
- TCEAL2 (transcription elongation factor A like 2)
- BRPF1 (bromodomain and PHD finger containing 1)
- ATG4B (autophagy related 4B cysteine peptidase)
- CHD3 (chromodomain helicase DNA binding protein 3)
- PTK2 (protein tyrosine kinase 2)
- UBE2O (ubiquitin conjugating enzyme E2 O)
- GPRASP2 (G protein-coupled receptor associated sorting protein 2)
- ZNF644 (zinc finger protein 644)
- TTF1 (transcription termination factor 1)
- NAP1L4 (nucleosome assembly protein 1 like 4)
- MRTO4 (MRT4 homolog, ribosome maturation factor)
- ETS1 (ETS proto-oncogene 1, transcription factor)
- ATL1 (atlastin GTPase 1)
- ZC3H4 (zinc finger CCCH-type containing 4)
- DDX10 (DEAD-box helicase 10)
- GALNT11 (polypeptide N-acetylgalactosaminyltransferase 11)
- FLCN (folliculin)
- RASEF (RAS and EF-hand domain containing)
- UBR4 (ubiquitin protein ligase E3 component n-recognin 4)
- GTPBP4 (GTP binding protein 4)
